# GPCR GroupI metabotropic glutamate receptor

Organism: Homo sapiens
Source: INOH, ConsensusPathDB

Genes (28):
ARAF, BRAF, GNAQ, GNB3, GNB5, GNGT2, GRM1, GRM5, ITPR1, ITPR3, MAP2K1, MAP2K2, MAPK1, MAPK3, PLCB1, PLCB2, PLCB3, PLCB4, PRKCA, PRKCB, PRKCD, PRKCE, PRKCG, PRKCH, PRKCI,
PRKCQ, PRKCZ, RAF1
